NA, Brain
Mus musculus, singleCellBase

Subtypes: Precursor state 1; SnMac2
Papers: Developmental diversification of cortical inhibitory interneurons | Profiling peripheral nerve macrophages reveals two macrophage subsets with distinct localization, transcriptome and response to injury
Tissue: Brain

Markers, PMID 29513653 (2):
Arx, Maf

Markers, PMID 29513653 (2):
- Ebf1 (early B cell factor 1)
- Isl1 (ISL1 transcription factor, LIM/homeodomain)

Markers, PMID 32284604 (5):
Timd4, Clec10a, Retnla, Mrc1, Folr2
